regulation of cell migration (GO:0030334)
Homo sapiens, miEAA, GO Annotations mature

microRNAs (1):
hsa-miR-21-5p
